immunodeficiency 81
Homo sapiens, GenCC gene-disease validity submissions

Identifier: MONDO:0030302

Genes (1):
- LCP2 (lymphocyte cytosolic protein 2): limited (autosomal recessive, Ambry Genetics); definitive (autosomal recessive, ClinGen) PMID:7706237 PMID:9665884; limited (unknown, Labcorp Genetics (formerly Invitae)) PMID:33231617 PMID:37211057; strong (autosomal recessive, PanelApp Australia) PMID:33231617 PMID:36474126; 1 more
